# CD8 naive, bone marrow

Organism: Homo sapiens
Source: Human Reference Atlas ASCT+B tables
Organ: bone marrow

Gene markers (4):
AQP3 CD3D IL7R TRAC

Protein markers (5):
CCR7+, CD3+, CD45RA-, CD8-, CD4-

Located in: Bone marrow
